# Osteogenesis imperfecta

Organism: Homo sapiens
Source: Enrichr library Rare Diseases GeneRIF Gene Lists
Set type: genes associated with a disease
Resource: https://www.ncbi.nlm.nih.gov/gene/about-generif

Genes (49):
ANO5, BMP1, CKB, COL1A1, COL1A2, COL3A1, COL4A5, COL7A1, CREB3L1, CRTAP, CTNNB1, CXCR4, DCN, DMP1, EFEMP2, FGFR3, FKBP10, FKBP14, FN1, GPATCH8, HSPA5, IFITM5, IGF1, IGFBP3, LRP5,
MBTPS2, MECP2, MIR29B1, MIR29B2, NBAS, P3H1, P3H2, P4HB, PAX9, PLOD2, PLS3, PPIB, SEC24D, SERPINF1, SERPINH1, SGCE, SOST, SP1, SPARC, SPP1, TMEM38B, TNFRSF11B, VEGFA, WNT1
